post-embryonic forelimb morphogenesis
Mus musculus, Gene Ontology annotations

The process, occurring after embryonic development, by which the anatomical structures of the forelimb are generated and organized. The forelimbs are the front limbs of an organism.

Identifier: GO:0035128
Parent terms: is a post-embryonic limb morphogenesis; is a forelimb morphogenesis
Aspect: biological process
Evidence codes: IMP mutant phenotype

Genes annotated directly (3):
- Atrx (ATRX, chromatin remodeler): acts upstream of or within, IMP PMID:24386478
- Enpp1 (ectonucleotide pyrophosphatase/phosphodiesterase 1): involved in, IMP (part of adult walking behavior) PMID:24770645
- Vps54 (VPS54 GARP complex subunit): involved in, IMP PMID:11403940
